Organism: Homo sapiens
Source: Harmonizome dataset dbGAP Gene-Trait Associations
Set type: trait
Association: gene-trait associations curated from genetic association studies
Measurement: genetic association by data aggregation from genome-wide association and other genetic association studies

Genes (42):
NEK3, HIVEP3, KIAA1217, SYT9, NUCKS1, LINGO2, WDR72, ZFPM2, SERBP1, CDK8, ZNF277, NKAIN3, C1orf21, SND1, GLRA2, WFDC9, ZCCHC2, DCBLD1, ASTN2, ACSS3, CDH10, NEGR1, SLC35A5, CAMK2A, AVEN,
DENND2B, TRPS1, SRPX2, PDE4D, APOOL, MALRD1, TMEM132C, VPS53, HDAC9, GPC5, SLC44A3, FHIT, TMEM131L, ZSCAN20, DPP6, DOK6, LSAMP

Gene list: Mental Competency
